Organism: Homo sapiens
Source: MSigDB 2026.2.Hs, Reactome pathways

Members (14):
- CALM1 (calmodulin 1)
- CALM2 (calmodulin 2)
- CALM3 (calmodulin 3)
- CASP4 (caspase 4)
- GBP1 (guanylate binding protein 1)
- GBP2 (guanylate binding protein 2)
- GBP3 (guanylate binding protein 3)
- GBP4 (guanylate binding protein 4)
- GBP6 (guanylate binding protein family member 6)
- RPS27A (ribosomal protein S27a)
- UBA52 (ubiquitin A-52 residue ribosomal protein fusion product 1)
- UBB (ubiquitin B)
- UBC (ubiquitin C)
- UBE2D2 (ubiquitin conjugating enzyme E2 D2)

Gene set: REACTOME_ENTEROBACTERIAL_FACTORS_ANTAGONIZE_HOST_DEFENSE
Enterobacterial factors antagonize host defense
Exact source: R-HSA-9956593
